PMC4496176-oncotarget-06-8687-s002.xls-breast down-regulated-Unnamed 61
Homo sapiens, Enrichr library Rummagene signatures

Study: PMC4496176
Set type: gene sets mined from supplementary tables of open-access papers
Resource: https://rummagene.com/

Labelled down (37):
UPP2 GMPS UPB1 CES5A XDH NAT2 UGT2B10 TYMP UGT2B17 UGT2B28 IMPDH2 UPP1 IMPDH1 UGT2B15 HPRT1 UCKL1 CYP2A6 UGT2B4 CYP3A43 UGT2B7 TK2 UGT2B11 TPMT CYP2A13 TK1
UGT2A3 CES2 UCK1 DPYS CYP2A7 GUSB DPYD NAT1 UMPS CDA ITPA CYP3A5
